microRNA set: neuron projection cytoplasm (GO:0120111)
Species: Mus musculus
Database: miEAA, GO Annotations indirect mature

microRNAs (4):
mmu-miR-3067-5p mmu-miR-155-5p mmu-miR-140-5p mmu-miR-876-3p
